Organism: Saccharomyces cerevisiae S288C
Source: Saccharomyces Genome Database phenotype annotations

Genes whose perturbation gives this phenotype (2):
- MXR1 (peptide-methionine-S-sulfoxide reductase): null, classical genetics PMID:11929995
- MXR2 (peptide-methionine (R)-S-oxide reductase): null, classical genetics PMID:11929995

Phenotype: resistance to chemicals: decreased (L-methionine-S-oxide)
Parent terms: is a resistance to chemicals: decreased
